# MTERF1 (mitochondrial transcription termination factor 1)

Organism: Homo sapiens
Source: ChEA3 tissue library, cervix
Content: genes co-expressed with the factor in samples of this tissue

Co-expressed genes (300):
HSPA14, ZNF586, ZNF805, ZNF717, CSNK1A1, RP11-27I1.4, AC010642.2, ZNF23, ANKRD6, AC007326.1, LINC00431, ZNF571, FGF11, TMED6, NUDT3, CREB1, RP11-113D6.10, NBPF3, CIBAR1, FUT4, RP1-152L7.5, C6orf47, ERVK3-1, RP1, NBPF5P,
TACR2, GLUD1P3, ZNF140, GPN1, COCH, ZNF845, ATXN7L3B, SEMA4G, ZNF322, SMIM2, NLRP3P1, RPL23AP64, AC092573.2, RPL7L1P1, MRPS31P4, SYNJ2BP, SRA1, ZNF625, KLRA1P, ANKRD40, DGKG, SETMAR, KCNIP4, EPB41L5, RP11-407P15.1,
PRSS3, RP11-12A20.7, MGAT2, TUBBP5, CCNQ, SEPTIN14P19, PA2G4P4, IVL, OR7E47P, STX17, RP11-645C24.4, ANKRD18EP, KRT18P34, ETNK2, IFT70A, HAPSTR1, MTRF1L, AGAP13P, HMCN2, SYT16, SHISAL2A, XX-FW81066F1.2, SCN9A, AC006116.20, RP5-1021I20.4,
GS1-124K5.8, FAM238B, ZNF614, DMBT1, CATSPERZ, SLC5A1, MED6, OR2C3, IQCH, LRRC37A6P, ANKRD18CP, ZNF773, ANKRD18DP, GOLGA2P11, GUCY1A2, ACKR5, XX-CR54.1, TRGV4, MED27, ZNF32, FLG, TSTD3P, RP11-611O2.3, RP11-402P6.9, EEF1DP2,
CT62, TEX21P, RP11-214K3.25, FABP5P7, PRIM2, MFAP3L, NT5DC1, BP-2189O9.2, RP11-848P1.9, RP11-453E17.3, ZNF550, CAMK2A, PLGLB1, GNRHR, TMEM265, HCG27, TTC6, SMAD1, ZNF337, PAX8, RP11-160C18.2, MYOT, TUNAR, FAM135B, RP11-504P24.3,
CFTR, RP11-145E5.5, SPTLC1P1, PARG, ADIRF, BBOF1, ZNF137P, RP11-141C7.5, FOXA2, DFFBP1, RP3-454G6.2, ADRB3, UGT1A6, BMS1, RHEX, CH17-472G23.2, MALL, KCTD11, CSNK2A3, CBY1, PCGF3, TPTEP1, TMC3, ZNF699, SUGT1P1,
RP11-727A23.1, CTNNBIP1, TPTE2P1, RP11-204M4.2, SCAMP1, ZNF649, YTHDF3, TMEM128, BRD3OS, FAM91A1, NKAPP1, ERMAP, AC009120.3, C16orf46, SLC35F4, ZNF512, ZFP90, ZNF718, VMA12, KIAA0040, ERCC8, EHHADH, FAM91A3P, NUS1, RP11-495P10.10,
SCG3, GJA9, RP11-84A14.6, PCBP2P1, RP11-77K12.5, TPTE2P5, ZCCHC18, RXYLT1, RAET1L, PTENP1, AC098826.5, FRG1HP, CYP4A11, RP11-353N4.5, RP11-6B6.3, SLC38A3, AC012501.3, ENDOU, MARK1, IGSF5, ENO4, AC092835.2, GRPEL2, UBXN8, HSD3BP5,
RP11-1223D19.1, HOXA9, MDP1, SLC25A51, LRRC7, AC027612.6, RP11-1223D19.2, ALG1L2, TPM1, RP11-50E11.2, MOCS1, IQUB, EXO5, MAL2, MTTP, GJB4, RASA4CP, RP11-1277A3.2, RP11-69H7.2, RP11-6L6.2, THTPA, ZNF256, PCBP3, VSTM2A, ANKRD20A17P,
MBLAC1, OR2A20P, SPAAR, RFPL1, RBBP4P2, SLC9C2, RAB28P5, C1QTNF9, HNRNPA1P62, SLC6A17, RAB6C-AS1, TMEM191A, RBFA, RP11-795F19.5, FBXL13, DNAJC9, WEE2, BDNF, RPL23AP34, PLGLB2, UGT2B7, FAM231D, TET1, EHBP1, MRPL46,
CSNK1G1, OR10Y1P, AC010547.9, GLYATL1, SAA1, SPDYE1, TREH, POLR1E, LRRC37A16P, RP11-478C6.2, OVCH2, CA3, AC244489.1, FPGT-TNNI3K, HEATR4, TP53TG3D, ANKRD20A5P, R3HDML, CLRN1, AC004381.8, THBS4, CTD-2666L21.1, DNM1P51, CCDC196, PDZK1P1,
RP11-96L14.7, LCE3D, EDN3, KCNJ10, OR5BK1P, NCOR1P1, SMURF2P1, RP11-262H14.11, FAM90A1, OLFM4, RP11-119D9.4, IFT70B, SPDYE6, WDR89, NT5C1B, RP11-98L12.2, RP11-574E24.3, ZNF57, GJA5, CTD-2313N18.7, KIZ, CCL27, DPPA2P4, RPSAP41, RP11-755J8.1
